inositol-1,4-bisphosphate 1-phosphatase activity (GO:0004441)
Mus musculus, miEAA, GO Annotations indirect mature

microRNAs (21):
- mmu-miR-706
- mmu-miR-3082-5p
- mmu-miR-804
- mmu-miR-1199-5p
- mmu-miR-694
- mmu-miR-298-5p
- mmu-miR-546
- mmu-miR-5135
- mmu-miR-10b-5p
- mmu-miR-24-3p
- mmu-miR-709
- mmu-miR-339-5p
- mmu-miR-759
- mmu-miR-3089-5p
- mmu-miR-763
- mmu-miR-431-5p
- mmu-miR-10a-5p
- mmu-miR-876-5p
- mmu-miR-665-3p
- mmu-miR-669e-5p
- mmu-miR-1195
